Crebbp
Mus musculus, miEAA, NPInter mature

microRNAs (4):
- mmu-miR-1192
- mmu-miR-409-3p
- mmu-miR-153-3p
- mmu-miR-495-3p
